protein transmembrane transporter activity (GO:0008320)
Homo sapiens, miEAA, GO Annotations indirect mature

microRNAs (596):
hsa-let-7a-5p, hsa-let-7b-5p, hsa-let-7c-5p, hsa-let-7d-5p, hsa-let-7e-5p, hsa-let-7f-5p, hsa-let-7g-5p, hsa-let-7i-5p, hsa-miR-1-3p, hsa-miR-101-3p, hsa-miR-106a-3p, hsa-miR-106a-5p, hsa-miR-106b-5p, hsa-miR-1184, hsa-miR-1193, hsa-miR-1199-5p, hsa-miR-1205, hsa-miR-1207-5p, hsa-miR-122-5p, hsa-miR-1224-3p, hsa-miR-1225-3p, hsa-miR-1227-3p, hsa-miR-1233-3p, hsa-miR-1233-5p, hsa-miR-1237-3p,
hsa-miR-124-3p, hsa-miR-1245b-3p, hsa-miR-1248, hsa-miR-1253, hsa-miR-125a-5p, hsa-miR-125b-5p, hsa-miR-1260a, hsa-miR-1260b, hsa-miR-1264, hsa-miR-1268a, hsa-miR-1268b, hsa-miR-1273h-5p, hsa-miR-128-3p, hsa-miR-1285-3p, hsa-miR-1288-5p, hsa-miR-1290, hsa-miR-1296-5p, hsa-miR-1301-3p, hsa-miR-1306-3p, hsa-miR-130a-3p, hsa-miR-130b-3p, hsa-miR-130b-5p, hsa-miR-132-3p, hsa-miR-1324, hsa-miR-133a-3p,
hsa-miR-133b, hsa-miR-135a-5p, hsa-miR-135b-5p, hsa-miR-139-5p, hsa-miR-140-3p, hsa-miR-141-3p, hsa-miR-142-5p, hsa-miR-143-5p, hsa-miR-144-3p, hsa-miR-1469, hsa-miR-1470, hsa-miR-148a-5p, hsa-miR-148b-3p, hsa-miR-148b-5p, hsa-miR-149-3p, hsa-miR-151a-3p, hsa-miR-153-3p, hsa-miR-155-5p, hsa-miR-15a-5p, hsa-miR-15b-5p, hsa-miR-16-5p, hsa-miR-17-3p, hsa-miR-17-5p, hsa-miR-181a-2-3p, hsa-miR-181a-5p,
hsa-miR-181b-5p, hsa-miR-182-5p, hsa-miR-1827, hsa-miR-183-5p, hsa-miR-186-5p, hsa-miR-188-3p, hsa-miR-18a-5p, hsa-miR-18b-5p, hsa-miR-1908-5p, hsa-miR-1909-3p, hsa-miR-1910-3p, hsa-miR-1915-5p, hsa-miR-192-5p, hsa-miR-193a-3p, hsa-miR-193a-5p, hsa-miR-193b-3p, hsa-miR-194-3p, hsa-miR-195-5p, hsa-miR-196a-3p, hsa-miR-196a-5p, hsa-miR-197-3p, hsa-miR-19a-3p, hsa-miR-19b-3p, hsa-miR-200a-3p, hsa-miR-202-3p,
hsa-miR-203a-3p, hsa-miR-20a-5p, hsa-miR-20b-3p, hsa-miR-20b-5p, hsa-miR-21-5p, hsa-miR-211-3p, hsa-miR-214-5p, hsa-miR-215-5p, hsa-miR-216a-3p, hsa-miR-219b-3p, hsa-miR-221-3p, hsa-miR-221-5p, hsa-miR-224-3p, hsa-miR-224-5p, hsa-miR-2276-5p, hsa-miR-2278, hsa-miR-2355-5p, hsa-miR-2392, hsa-miR-24-3p, hsa-miR-26a-5p, hsa-miR-26b-5p, hsa-miR-27a-3p, hsa-miR-27b-3p, hsa-miR-2909, hsa-miR-296-3p,
hsa-miR-299-5p, hsa-miR-29a-3p, hsa-miR-29b-3p, hsa-miR-29c-3p, hsa-miR-301a-3p, hsa-miR-301b-3p, hsa-miR-302a-3p, hsa-miR-302b-3p, hsa-miR-302c-3p, hsa-miR-302d-3p, hsa-miR-302e, hsa-miR-302f, hsa-miR-3064-3p, hsa-miR-3065-5p, hsa-miR-30a-5p, hsa-miR-30b-3p, hsa-miR-30b-5p, hsa-miR-30c-1-3p, hsa-miR-30c-2-3p, hsa-miR-30c-5p, hsa-miR-30d-5p, hsa-miR-30e-5p, hsa-miR-3116, hsa-miR-3120-3p, hsa-miR-3121-3p,
hsa-miR-3122, hsa-miR-3124-3p, hsa-miR-3125, hsa-miR-3127-5p, hsa-miR-3135b, hsa-miR-3136-3p, hsa-miR-3137, hsa-miR-3138, hsa-miR-3140-5p, hsa-miR-3153, hsa-miR-3155a, hsa-miR-3155b, hsa-miR-3157-5p, hsa-miR-3158-5p, hsa-miR-3161, hsa-miR-3165, hsa-miR-3166, hsa-miR-3167, hsa-miR-3170, hsa-miR-3176, hsa-miR-3184-3p, hsa-miR-3185, hsa-miR-3187-3p, hsa-miR-3187-5p, hsa-miR-3190-3p,
hsa-miR-32-5p, hsa-miR-3202, hsa-miR-320a-3p, hsa-miR-320b, hsa-miR-320c, hsa-miR-320d, hsa-miR-324-3p, hsa-miR-328-3p, hsa-miR-330-3p, hsa-miR-331-3p, hsa-miR-335-5p, hsa-miR-339-3p, hsa-miR-339-5p, hsa-miR-33a-3p, hsa-miR-33a-5p, hsa-miR-33b-3p, hsa-miR-33b-5p, hsa-miR-340-5p, hsa-miR-342-3p, hsa-miR-342-5p, hsa-miR-34a-5p, hsa-miR-34c-5p, hsa-miR-3605-5p, hsa-miR-3609, hsa-miR-3610,
hsa-miR-3613-3p, hsa-miR-3614-5p, hsa-miR-3616-5p, hsa-miR-3652, hsa-miR-3658, hsa-miR-3663-5p, hsa-miR-3665, hsa-miR-3666, hsa-miR-3675-3p, hsa-miR-3679-3p, hsa-miR-3681-3p, hsa-miR-3689a-3p, hsa-miR-3689b-3p, hsa-miR-3689c, hsa-miR-3689d, hsa-miR-3692-3p, hsa-miR-372-3p, hsa-miR-373-3p, hsa-miR-374c-5p, hsa-miR-375-3p, hsa-miR-383-3p, hsa-miR-3913-5p, hsa-miR-3915, hsa-miR-3916, hsa-miR-3921,
hsa-miR-3922-3p, hsa-miR-3925-3p, hsa-miR-3926, hsa-miR-3928-3p, hsa-miR-3929, hsa-miR-3938, hsa-miR-424-5p, hsa-miR-4251, hsa-miR-4252, hsa-miR-4270, hsa-miR-4273, hsa-miR-4284, hsa-miR-4286, hsa-miR-4287, hsa-miR-4293, hsa-miR-4295, hsa-miR-4303, hsa-miR-431-5p, hsa-miR-4316, hsa-miR-4318, hsa-miR-4320, hsa-miR-4326, hsa-miR-4330, hsa-miR-4427, hsa-miR-4429,
hsa-miR-4430, hsa-miR-4433a-3p, hsa-miR-4433a-5p, hsa-miR-4435, hsa-miR-4436b-3p, hsa-miR-4437, hsa-miR-4441, hsa-miR-4452, hsa-miR-4453, hsa-miR-4457, hsa-miR-4458, hsa-miR-4468, hsa-miR-4469, hsa-miR-4474-3p, hsa-miR-4478, hsa-miR-4494, hsa-miR-4495, hsa-miR-449a, hsa-miR-449b-3p, hsa-miR-449b-5p, hsa-miR-4500, hsa-miR-4503, hsa-miR-4505, hsa-miR-450a-1-3p, hsa-miR-450b-3p,
hsa-miR-4512, hsa-miR-4514, hsa-miR-4520-3p, hsa-miR-4523, hsa-miR-4524a-5p, hsa-miR-4524b-3p, hsa-miR-4524b-5p, hsa-miR-4528, hsa-miR-4533, hsa-miR-4538, hsa-miR-4539, hsa-miR-454-3p, hsa-miR-4540, hsa-miR-4632-5p, hsa-miR-4635, hsa-miR-4639-5p, hsa-miR-4640-5p, hsa-miR-4645-5p, hsa-miR-4649-3p, hsa-miR-4651, hsa-miR-4653-5p, hsa-miR-4662a-3p, hsa-miR-4663, hsa-miR-4664-5p, hsa-miR-4667-3p,
hsa-miR-4668-5p, hsa-miR-4673, hsa-miR-4677-3p, hsa-miR-4679, hsa-miR-4680-3p, hsa-miR-4684-5p, hsa-miR-4685-3p, hsa-miR-4686, hsa-miR-4691-5p, hsa-miR-4692, hsa-miR-4701-5p, hsa-miR-4710, hsa-miR-4721, hsa-miR-4722-5p, hsa-miR-4724-5p, hsa-miR-4726-5p, hsa-miR-4728-5p, hsa-miR-4731-3p, hsa-miR-4735-3p, hsa-miR-4736, hsa-miR-4738-3p, hsa-miR-4743-3p, hsa-miR-4753-3p, hsa-miR-4755-3p, hsa-miR-4757-5p,
hsa-miR-4762-3p, hsa-miR-4763-3p, hsa-miR-4764-5p, hsa-miR-4768-3p, hsa-miR-4768-5p, hsa-miR-4773, hsa-miR-4778-5p, hsa-miR-4779, hsa-miR-4786-5p, hsa-miR-4793-3p, hsa-miR-4795-5p, hsa-miR-4800-5p, hsa-miR-4801, hsa-miR-483-3p, hsa-miR-483-5p, hsa-miR-484, hsa-miR-485-3p, hsa-miR-485-5p, hsa-miR-493-3p, hsa-miR-495-3p, hsa-miR-497-5p, hsa-miR-499b-5p, hsa-miR-5000-5p, hsa-miR-5003-3p, hsa-miR-5008-5p,
hsa-miR-501-3p, hsa-miR-502-3p, hsa-miR-502-5p, hsa-miR-503-5p, hsa-miR-504-3p, hsa-miR-5047, hsa-miR-5088-5p, hsa-miR-5089-5p, hsa-miR-512-5p, hsa-miR-513a-5p, hsa-miR-513c-5p, hsa-miR-514a-3p, hsa-miR-514b-3p, hsa-miR-514b-5p, hsa-miR-515-5p, hsa-miR-5186, hsa-miR-5187-3p, hsa-miR-5189-5p, hsa-miR-518a-5p, hsa-miR-5193, hsa-miR-5197-3p, hsa-miR-5197-5p, hsa-miR-519a-3p, hsa-miR-519b-3p, hsa-miR-519c-3p,
hsa-miR-519d-3p, hsa-miR-519d-5p, hsa-miR-519e-5p, hsa-miR-520a-3p, hsa-miR-520b-3p, hsa-miR-520c-3p, hsa-miR-520d-3p, hsa-miR-520e-3p, hsa-miR-520f-5p, hsa-miR-520g-3p, hsa-miR-520h, hsa-miR-522-3p, hsa-miR-526b-3p, hsa-miR-526b-5p, hsa-miR-527, hsa-miR-539-3p, hsa-miR-545-5p, hsa-miR-548ac, hsa-miR-548ag, hsa-miR-548ah-5p, hsa-miR-548ai, hsa-miR-548at-3p, hsa-miR-548ay-3p, hsa-miR-548az-5p, hsa-miR-548ba,
hsa-miR-548bb-3p, hsa-miR-548d-3p, hsa-miR-548h-3p, hsa-miR-548s, hsa-miR-548t-5p, hsa-miR-548z, hsa-miR-554, hsa-miR-5571-5p, hsa-miR-5572, hsa-miR-5586-5p, hsa-miR-5589-5p, hsa-miR-5590-3p, hsa-miR-5680, hsa-miR-5681a, hsa-miR-5682, hsa-miR-5688, hsa-miR-5693, hsa-miR-5695, hsa-miR-5698, hsa-miR-570-5p, hsa-miR-573, hsa-miR-578, hsa-miR-5787, hsa-miR-580-3p, hsa-miR-580-5p,
hsa-miR-582-5p, hsa-miR-588, hsa-miR-589-5p, hsa-miR-590-3p, hsa-miR-593-3p, hsa-miR-596, hsa-miR-597-3p, hsa-miR-599, hsa-miR-604, hsa-miR-605-3p, hsa-miR-6072, hsa-miR-608, hsa-miR-6083, hsa-miR-6089, hsa-miR-612, hsa-miR-6125, hsa-miR-613, hsa-miR-6131, hsa-miR-615-3p, hsa-miR-615-5p, hsa-miR-627-3p, hsa-miR-628-5p, hsa-miR-646, hsa-miR-647, hsa-miR-6499-3p,
hsa-miR-6500-3p, hsa-miR-6501-3p, hsa-miR-6508-3p, hsa-miR-6508-5p, hsa-miR-6511a-5p, hsa-miR-6512-3p, hsa-miR-6513-5p, hsa-miR-6514-3p, hsa-miR-655-3p, hsa-miR-656-3p, hsa-miR-660-3p, hsa-miR-661, hsa-miR-663a, hsa-miR-665, hsa-miR-668-3p, hsa-miR-670-3p, hsa-miR-6720-5p, hsa-miR-6722-3p, hsa-miR-6728-5p, hsa-miR-6731-3p, hsa-miR-6731-5p, hsa-miR-6733-5p, hsa-miR-6735-5p, hsa-miR-6737-5p, hsa-miR-6739-5p,
hsa-miR-6741-5p, hsa-miR-6744-3p, hsa-miR-6747-3p, hsa-miR-6747-5p, hsa-miR-6749-3p, hsa-miR-6751-3p, hsa-miR-6754-5p, hsa-miR-6757-5p, hsa-miR-6762-3p, hsa-miR-6762-5p, hsa-miR-6770-5p, hsa-miR-6771-3p, hsa-miR-6776-5p, hsa-miR-6778-3p, hsa-miR-6778-5p, hsa-miR-6779-5p, hsa-miR-6780a-5p, hsa-miR-6783-5p, hsa-miR-6785-5p, hsa-miR-6787-5p, hsa-miR-6788-5p, hsa-miR-6791-3p, hsa-miR-6792-3p, hsa-miR-6792-5p, hsa-miR-6799-5p,
hsa-miR-6802-3p, hsa-miR-6804-5p, hsa-miR-6808-5p, hsa-miR-6809-3p, hsa-miR-6811-3p, hsa-miR-6812-5p, hsa-miR-6818-3p, hsa-miR-6819-5p, hsa-miR-6829-3p, hsa-miR-6833-3p, hsa-miR-6836-3p, hsa-miR-6838-3p, hsa-miR-6838-5p, hsa-miR-6840-3p, hsa-miR-6841-3p, hsa-miR-6842-3p, hsa-miR-6843-3p, hsa-miR-6845-3p, hsa-miR-6845-5p, hsa-miR-6847-3p, hsa-miR-6848-3p, hsa-miR-6849-3p, hsa-miR-6851-5p, hsa-miR-6855-5p, hsa-miR-6859-5p,
hsa-miR-6860, hsa-miR-6867-3p, hsa-miR-6868-3p, hsa-miR-6871-3p, hsa-miR-6878-3p, hsa-miR-6878-5p, hsa-miR-6879-5p, hsa-miR-6883-5p, hsa-miR-6884-5p, hsa-miR-6887-3p, hsa-miR-6888-3p, hsa-miR-6890-5p, hsa-miR-6891-3p, hsa-miR-6893-5p, hsa-miR-6894-5p, hsa-miR-6895-3p, hsa-miR-6895-5p, hsa-miR-7-5p, hsa-miR-7106-5p, hsa-miR-7113-3p, hsa-miR-7114-5p, hsa-miR-7150, hsa-miR-7151-5p, hsa-miR-7153-3p, hsa-miR-7155-3p,
hsa-miR-7156-3p, hsa-miR-7158-3p, hsa-miR-7159-3p, hsa-miR-7160-3p, hsa-miR-7160-5p, hsa-miR-7162-3p, hsa-miR-760, hsa-miR-761, hsa-miR-764, hsa-miR-766-3p, hsa-miR-767-5p, hsa-miR-769-3p, hsa-miR-769-5p, hsa-miR-7702, hsa-miR-7703, hsa-miR-7704, hsa-miR-7843-5p, hsa-miR-7854-3p, hsa-miR-7855-5p, hsa-miR-7856-5p, hsa-miR-8056, hsa-miR-8060, hsa-miR-8065, hsa-miR-8067, hsa-miR-8070,
hsa-miR-8073, hsa-miR-8074, hsa-miR-8077, hsa-miR-8080, hsa-miR-8085, hsa-miR-876-3p, hsa-miR-876-5p, hsa-miR-887-5p, hsa-miR-889-3p, hsa-miR-889-5p, hsa-miR-892b, hsa-miR-922, hsa-miR-92a-1-5p, hsa-miR-92a-3p, hsa-miR-92b-3p, hsa-miR-93-3p, hsa-miR-93-5p, hsa-miR-939-3p, hsa-miR-940, hsa-miR-98-5p, hsa-miR-99a-5p
